Increased Adrenocorticotropin Level MP:0005129
Mus musculus, Enrichr library MGI Mammalian Phenotype Level 4 2024

Set type: genes associated with a phenotype
Resource: http://www.informatics.jax.org/

Genes (9):
- Star (steroidogenic acute regulatory protein)
- Scg5 (secretogranin V)
- Anxa1 (annexin A1)
- Armc5 (armadillo repeat containing 5)
- Acd (adrenocortical dysplasia)
- Lep (leptin)
- Serpina6 (serine (or cysteine) peptidase inhibitor, clade A, member 6)
- Cort (cortistatin)
- Mrap (melanocortin 2 receptor accessory protein)
